Organism: Mus musculus
Source: Enrichr library MGI Mammalian Phenotype 2017
Set type: genes associated with a phenotype

Genes (19):
Amelx, Chuk, Dmp1, Eda, Edaradd, Enam, Fam20a, Itga11, Klk4, Lama3, Lrp4, Ltbp3, Nfe2l2, Postn, Ptch1, Runx2, Slc24a4, Sostdc1, Tgfb1

Gene list: MP:0002576 abnormal enamel morphology
